Organism: Homo sapiens
Source: Enrichr library PheWeb 2019
Set type: genes mapped to variants associated with a trait
Resource: http://pheweb.sph.umich.edu/

Genes (15):
NAF1, NLRP12, ATG2B, TMEM165, HS3ST3B1, PCDH15, AC112693.2, TXLNB, NPY1R, HMCN2, OPCML, AGPAT5, VPS35L, NPHP4, IQCK

Gene list: Intervertebral disc disorder with myelopathy
